Set: Filament
Organism: Homo sapiens
Source: Enrichr library Jensen TISSUES
Set type: genes or proteins expressed in a tissue or cell type
Resource: http://tissues.jensenlab.org/

Genes (140):
- NEXN (nexilin F-actin binding protein)
- TNNT2 (troponin T2, cardiac type)
- BFSP1 (beaded filament structural protein 1)
- TNNI2 (troponin I2, fast skeletal type)
- TPM4 (tropomyosin 4)
- CTTN (cortactin)
- ACTB (actin beta)
- BFSP2 (beaded filament structural protein 2)
- ARPC1A (actin related protein 2/3 complex subunit 1A)
- KRT1 (keratin 1)
- TMOD3 (tropomodulin 3)
- OGT (O-linked N-acetylglucosamine (GlcNAc) transferase)
- SWI5 (SWI5 homologous recombination repair protein)
- XK (X-linked Kx blood group antigen, Kell and VPS13A binding protein)
- TJAP1 (tight junction associated protein 1)
- GFM1 (G elongation factor mitochondrial 1)
- WDTC1 (WD and tetratricopeptide repeats 1)
- KRT18 (keratin 18)
- ACTC1 (actin alpha cardiac muscle 1)
- ACTR3B (actin related protein 3B)
- MPG (N-methylpurine DNA glycosylase)
- TNNT1 (troponin T1, slow skeletal type)
- LMOD2 (leiomodin 2)
- FSCN1 (fascin actin-bundling protein 1)
- DST (dystonin)
- INF2 (inverted formin 2)
- KLHL41 (kelch like family member 41)
- ACTR2 (actin related protein 2)
- SNRPA (small nuclear ribonucleoprotein polypeptide A)
- MYO1B (myosin IB)
- PCDH15 (protocadherin related 15)
- SERPINA3 (serpin family A member 3)
- MYLK (myosin light chain kinase)
- H1-0 (H1.0 linker histone)
- ENO2 (enolase 2)
- SYNC (syncoilin, intermediate filament protein)
- MND1 (meiotic nuclear divisions 1)
- EPB41 (erythrocyte membrane protein band 4.1)
- VIM (vimentin)
- MGAM (maltase-glucoamylase)
- SEPTIN2 (septin 2)
- RANBP2 (RAN binding protein 2)
- ARPC4 (actin related protein 2/3 complex subunit 4)
- RAD54B (RAD54 homolog B)
- TPR (translocated promoter region, nuclear basket protein)
- ACTR3C (actin related protein 3C)
- DNM2 (dynamin 2)
- TWIST1 (twist family bHLH transcription factor 1)
- TMOD4 (tropomodulin 4)
- ANLN (anillin, actin binding protein)
- WAS (WASP actin nucleation promoting factor)
- CALM2 (calmodulin 2)
- TNNI1 (troponin I1, slow skeletal type)
- CFL1 (cofilin 1)
- MEFV (MEFV innate immunity regulator, pyrin)
- VCL (vinculin)
- LARP6 (La ribonucleoprotein 6, translational regulator)
- PHF1 (PHD finger protein 1)
- SEPTIN12 (septin 12)
- ACTA1 (actin alpha 1, skeletal muscle)
- MAP1B (microtubule associated protein 1B)
- TPM3 (tropomyosin 3)
- FMN1 (formin 1)
- COL17A1 (collagen type XVII alpha 1 chain)
- PABPN1 (poly(A) binding protein nuclear 1)
- TWF2 (twinfilin actin binding protein 2)
- NEFH (neurofilament heavy chain)
- RECQL5 (RecQ like helicase 5)
- KBTBD13 (kelch repeat and BTB domain containing 13)
- TPM2 (tropomyosin 2)
- TNNI3 (troponin I3, cardiac type)
- LMOD3 (leiomodin 3)
- CALM3 (calmodulin 3)
- TPM1 (tropomyosin 1)
- DIAPH3 (diaphanous related formin 3)
- SEPTIN11 (septin 11)
- TNNT3 (troponin T3, fast skeletal type)
- SEPTIN6 (septin 6)
- WASL (WASP like actin nucleation promoting factor)
- MYBPC2 (myosin binding protein C2)
- NUP153 (nucleoporin 153)
- CDC42 (cell division cycle 42)
- TMOD1 (tropomodulin 1)
- GFAP (glial fibrillary acidic protein)
- CHMP3 (charged multivesicular body protein 3)
- TTN (titin)
- NEB (nebulin)
- SNCA (synuclein alpha)
- CDH23 (cadherin related 23)
- KRT14 (keratin 14)
- CORO1B (coronin 1B)
- MAP2 (microtubule associated protein 2)
- KRT8 (keratin 8)
- LAMB3 (laminin subunit beta 3)
- MYBPC3 (myosin binding protein C3)
- TMSB4X (thymosin beta 4 X-linked)
- MYO1C (myosin IC)
- GSN (gelsolin)
- MYH6 (myosin heavy chain 6)
- SFR1 (SWI5 dependent homologous recombination repair protein 1)
- ATRX (ATRX chromatin remodeler)
- XRCC4 (X-ray repair cross complementing 4)
- MYL9 (myosin light chain 9)
- NEFM (neurofilament medium chain)
- BRCA2 (BRCA2 DNA repair associated)
- CARMIL1 (capping protein regulator and myosin 1 linker 1)
- ACTR10 (actin related protein 10)
- TNXB (tenascin XB)
- PLEC (plectin)
- NFYB (nuclear transcription factor Y subunit beta)
- VASP (vasodilator stimulated phosphoprotein)
- RAD51 (RAD51 recombinase)
- SYNM (synemin)
- DSP (desmoplakin)
- YWHAQ (tyrosine 3-monooxygenase/tryptophan 5-monooxygenase activation protein theta)
- NES (nestin)
- FSCN3 (fascin actin-bundling protein 3)
- INA (internexin neuronal intermediate filament protein alpha)
- RAD52 (RAD52 DNA repair protein)
- PHF6 (PHD finger protein 6)
- SEPTIN7 (septin 7)
- WDR1 (WD repeat domain 1)
- NHEJ1 (non-homologous end joining factor 1)
- DMD (dystrophin)
- CALM1 (calmodulin 1)
- FLG (filaggrin)
- SEPTIN9 (septin 9)
- CALD1 (caldesmon 1)
- FHOD1 (formin homology 2 domain containing 1)
- KRT10 (keratin 10)
- ACTG1 (actin gamma 1)
- PCAT4 (prostate cancer associated transcript 4)
- LAMC2 (laminin subunit gamma 2)
- PTPA (protein phosphatase 2 phosphatase activator)
- CFL2 (cofilin 2)
- NEBL (nebulette)
- CDK5 (cyclin dependent kinase 5)
- COBL (cordon-bleu WH2 repeat protein)
- FLII (FLII actin remodeling protein)
- MAVS (mitochondrial antiviral signaling protein)
